Organism: Saccharomyces cerevisiae
Source: Enrichr library PPI Hub Proteins
Set type: proteins that physically interact with the named protein or belong to its complex
Resource: http://amp.pharm.mssm.edu/X2K

Genes (362):
PRC1, SFA1, CTI6, SRP54, NAT1, RKM3, VID22, POL1, URB1, YPT53, DUO1, STH1, HIS4, SSB2, ISM1, SLH1, DHR2, RPS27A, POP2, PLC1, PKC1, SET2, NMA1, ADH7, CWP2,
RRP5, IMH1, DEG1, ISU1, UME6, SNA4, RPL21B, SIC1, MAP1, MRS6, HGH1, IPP1, EAF1, COS111, VPS72, SRV2, RNR1, TAH1, CDC20, CAR2, PRO3, RRP46, PNP1, TFA2, SKN7,
CTR9, VPS71, MEC3, NTA1, DST1, SEC8, IRC18, RRP45, EHD3, KAP114, ASK10, FPR3, MAK21, MBP1, RRP17, EFG1, SMC1, SSL2, OLA1, ALD5, WHI2, MRPS5, DGR2, NAM7, MDM36,
ADH6, SHP1, CDC28, SSA1, UBP15, KRI1, TWF1, GIR2, TCB1, PRP46, MSH6, RRG8, AEP2, SYF1, NRD1, YIH1, HSH155, GIP3, TKL1, SNT1, ADE2, IFM1, ORM1, BRE1, BNA5,
ORC2, NAB2, FAS2, PTC4, RPO26, PCL7, PEX28, CYS4, KIN1, NGL2, GLT1, MEC1, GPD2, PRP6, BCK1, POL31, MKK2, NUG1, VPS21, DOT1, NSG2, URB2, BTS1, PLP2, LEU9,
NAM8, MEK1, MFT1, SHY1, SAP185, GCN3, EDC3, CDC19, DIG1, NRG1, AVO1, APS2, IOC4, FHL1, SBP1, CCT4, CLA4, UBP6, NTO1, HSF1, RIX1, AIM23, ILV3, GAL1, HCR1,
HOS4, CNA1, ADY3, GLO1, ADK1, PSY4, TOD6, HTZ1, HO, IRC20, RSC3, TIM11, NOT5, ILS1, BFR2, NOP58, PPH22, RVS167, GLN4, SWC3, TUB4, SAS3, CTF4, VIP1, OXP1,
ROD1, CTF19, BNR1, RVB1, SPO20, TFC3, PCL1, RPN10, GCN2, RPN6, YRA1, HHT1, TRP5, APA1, RAD53, RLF2, GCD6, CDC16, SUP45, ROT1, TIF5, TOF1, SPT5, RGR1, HAT1,
HAP5, DAT1, UBP8, GIP2, MIS1, GSH2, ERG6, UTP18, PSP2, AGE2, NIP100, AAT2, MRP4, COG4, ILV1, MRT4, YLH47, RPA14, URN1, SUP35, IES3, MEF1, SAM37, THI11, STU1,
ITC1, HIF1, EKI1, GLO4, ARP5, NOP7, RCL1, RTT101, ENT5, RAD30, CAJ1, TOR1, PSE1, HTS1, GIM3, RAD16, GIM5, RIC1, MYO1, SPF1, VPH1, NUP188, TPD3, IES4, CLN2,
PAC10, ARP6, VMA6, YTM1, RLM1, FLC2, PRP8, SWR1, RSM7, BIR1, BUD7, ALD6, VPS55, SSB1, GRX1, MTR4, FAR3, SPP382, HIR3, PRP31, TYR1, SDO1, CDC21, KAP104, PDS5,
ULP2, IES1, STE11, PUS1, MCM6, RTG2, DIA3, HXK2, YKE2, MRPL32, VPS5, IML1, CHZ1, RAD6, ATG26, SKG3, CEX1, CYR1, USO1, CPR6, ZPR1, HRB1, SPO14, SFB2, THO2,
TFS1, CBP2, ALD4, KKQ8, UGP1, ADR1, RTT103, HSP78, TMA46, SCC4, RDR1, LSG1, PIP2, PFK26, SKS1, SIR1, URA2, ISN1, UTP22, GIC1, RPL15B, CTF8, CAB3, RPL34B, GID8,
GPP1, EGD1, OSM1, HSP150, TOM1, SWC5, SMC3, CHS3, SSP120, PST1, VAC8, VID30, RPN1, ESF1, NHP10, TRM112, KEL2, GIM4, ORC4, LTE1, BUD3, SSE1, UBP2, SSK2, COS10,
SEC28, CDC4, LYS9, RCO1, ALY1, YSH1, RPS26B, SER33, UTP10, ATG17, SRO9, YLF2

Gene set: PFD1
